# Esotropia

Organism: Homo sapiens
Source: Enrichr library Rare Diseases GeneRIF Gene Lists
Set type: genes associated with a disease
Resource: https://www.ncbi.nlm.nih.gov/gene/about-generif

Genes (21):
- AAAS (aladin WD repeat nucleoporin)
- BRAT1 (BRCA1 associated ATM activator 1)
- CACNA1F (calcium voltage-gated channel subunit alpha1 F)
- CHN1 (chimerin 1)
- CRB1 (crumbs cell polarity complex component 1)
- FOXL2 (forkhead box L2)
- FZD4 (frizzled class receptor 4)
- GLRB (glycine receptor beta)
- GMPPA (GDP-mannose pyrophosphorylase A)
- KCNV2 (potassium voltage-gated channel modifier subfamily V member 2)
- LRP2 (LDL receptor related protein 2)
- NALCN (sodium leak channel, non-selective)
- NR2E3 (nuclear receptor subfamily 2 group E member 3)
- PAX6 (paired box 6)
- PMM1 (phosphomannomutase 1)
- PORCN (porcupine O-acyltransferase)
- ROBO3 (roundabout guidance receptor 3)
- SCN4A (sodium voltage-gated channel alpha subunit 4)
- STBMS1 (Strabismus, susceptibility to, 1)
- SURF1 (SURF1 cytochrome c oxidase assembly factor)
- UNC80 (unc-80 subunit of NALCN channel complex)
